Organism: Homo sapiens
Source: Harmonizome dataset HMDB Metabolites of Enzymes
Set type: metabolite
Association: protein-metabolite associations by manual literature curation
Measurement: association by literature curation

Genes (34):
PNLIP, PLB1, DGAT2, LPL, DGAT1, APOB, PNPLA3, MOGAT3, LIPA, CPT2, CD36, P4HB, LIPG, PNLIPRP2, MTTP, LIPE, PNPLA4, MGLL, CPT1A, APOA5, LIPF, APOE, LIPC, CPT1B, MOGAT1,
APOA4, SLC27A1, PNLIPRP1, CES1, MOGAT2, APOA1, APOC3, CEL, CETP

Gene set: TG(18:1(11Z)/20:3n6/24:1(15Z))
Link: http://www.hmdb.ca/metabolites/HMDB49455
